TEMSAVIR
Homo sapiens, Probes & Drugs

Targets (9):
- CYP1A2 (cytochrome P450 family 1 subfamily A member 2): biochemical pActivity 4.6
- CYP2B6 (cytochrome P450 family 2 subfamily B member 6): biochemical pActivity 4.6
- CYP2C19 (cytochrome P450 family 2 subfamily C member 19): biochemical pActivity 4.6
- CYP2C8 (cytochrome P450 family 2 subfamily C member 8): biochemical pActivity 4.6
- CYP2C9 (cytochrome P450 family 2 subfamily C member 9): biochemical pActivity 4.6
- CYP2D6 (cytochrome P450 family 2 subfamily D member 6 (gene/pseudogene)): biochemical pActivity 4.6
- CYP3A4 (cytochrome P450 family 3 subfamily A member 4): biochemical pActivity 4.6
- ERVW-1 (endogenous retrovirus group W member 1, envelope): biochemical pActivity 9.08
- KCNH2 (potassium voltage-gated channel subfamily H member 2): cellular pActivity 4.66
